Organism: Homo sapiens
Source: ChEA3 tissue library, other lower GI
Content: genes co-expressed with the factor in samples of this tissue

Co-expressed genes (300):
DAMA-236L13.19, LY6G6D, NOX1, SOX1, STYXL2, IGHG2, IGHG4, RP11-813N20.2, AREG, KCNN4, UGT2B26P, PSMC1P5, PRAC1, KRT79, IGHV3-60, CPN1, SOX14, CEACAM5, IGHV3OR16-8, SPANXA1, SPANXA2, XAGE1B, XAGE1A, CES1P2, IGHV3OR16-10,
IGLV6-57, IGHG3, IGKV1-13, MAGEB2, APCDD1L, RP11-468N14.10, SPANXB1, CALCA, RP11-1137G4.4, RP11-1267H10.4, RPL23AP39, LRRC38, AKR1C1, OR5M6P, CRYAA, RP11-468N14.6, LL22NC03-24A12.9, RNF43, OR4A1P, LCE3D, IGLVI-56, IGHV3OR16-9, SLCO1B3, RFPL4AP6, HHIPL2,
KRTAP13-2, SOX9, RP13-644M16.1, PROSER1, PCOLCE2, RFX8, IGHV3-65, CHGB, ADGRG1, LCE2D, RP11-738O11.12, RP3-455E7.1, RP4-614C10.5, CTB-60B18.15, MAGEA2B, AP000949.1, KRT43P, ATP5MC1P6, RPS26P24, FOXG1, IGHV3-43, IGLV2-33, PTPRO, PCMTD1P3, AP000647.3,
RP11-328P23.2, DDX43P3, OR10N1P, TULP3P1, CFHR5, RP11-468N14.4, BPIFB5P, IGHV3-6, IGHV3-75, RP11-125O5.2, SERPIND1, AZGP1, OR5D13, UGT2A1, FOXQ1, SPOPL, IGHV7-56, IGHV1OR15-9, IGHG1, PPP1R1B, RP11-536C10.5, PYGB, RP11-834C11.12, IGHV2-26, HMGN1P11,
SSTR5, FZD8, SLC29A1, AC103563.4, IGHJ5, RP11-618I10.3, IGKV2-26, UGT1A11P, ALKAL1, RPS28P7, UGT1A9, IGLV3-21, SOD3, IL36B, PPIAL4C, AC009286.1, ASCL2, RPSAP71, ERFE, SLC6A18, RP11-80F22.8, CHGA, CFHR2, UGT2B4, IGKV2-40,
IGHV1-69-2, RHBDF1P1, CTB-31N19.4, NXPE4, CLCNKB, PYY, IGKV3D-15, LYRM2, SPANXN1, RP13-644M16.2, ITM2C, CEACAM6, RP4-800G7.1, CDHR1, OR5L2, SDC1, SERPINB5, PITX1, WSCD2, AMBP, PPP1R12BP2, CCKBR, IGKV1OR2-11, IGKV1OR2-9, CTD-2005D20.1,
CTD-3214H19.16, MARCHF11, KLK15, IGKV1D-35, IGHVII-31-1, KRTAP10-6, UGT2B10, TSPAN7, XXBAC-BPG116M5.17, HMGCS2, USP40, RGS21, GLS2, LCN9, REPIN1, MYEOV, GPR119, IGKV1D-39, LFNG, EPHB3, KRTAP4-1, CD70, APOBR, BAAT, UGT2B27P,
CFHR4, TBX15, KCNH2, RP11-1212A22.8, NAT8, TINAGL1, APOA2, APOH, RP11-1267H10.1, FOXI1, UGT2B7, RP11-812E19.9, ITGB1P1, IGKV1-33, SSXP10, TFF1, IGHV3-38, OR6B3, UMOD, SCML2P1, RP11-350D17.3, FGA, TF, AC013444.1, GDNF,
RP11-83M16.1, MAT1A, HP, LHX3, HNRNPA1P26, TRBV8-2, STARD10, SMOC1, NTN1, FEV, IGHV4-61, RP11-1267H10.3, IGLV8-61, APOA5, HPX, RP11-508N22.6, DGKZP1, KNG1, SLCO1B1, GPX2, APMAP, ALG1L14P, F9, IGHV3-62, L1TD1,
DKK4, FOXA3, ENTPD6, CRP, IGLV3-29, ANGPTL6, PADI2, PPBPP2, INSM1, ETV4, KRT6B, NRARP, ORM1, ERN2, F2, DDR1, IGHV1-67, IGKV2OR2-1, SERPINC1, NEFLP1, ST14, SMAGP, OR2I1, ATP6V1G3, TMEM238,
ESRP2, IGHV1-12, C3P1, IGLV3-1, IGKV3-20, SERPINA7, DMTN, AKAP1, PGLYRP2, RP11-261B23.1, C9, FOXF2, PLG, FERMT1, WNK4, FGG, SERPINA11, SAA4, SPANXD, IGKV1-5, APCS, CHDH, RP11-618I10.2, CYP2B6, CYP2E1,
OR10J6P, AHSG, PRR35, TFF3, EPHB2, RP11-361F15.5, ABCB10P4, RP11-19J5.1, TMEM174, GPC3, ALYREF, ALX1, ATP6V0A4, RXFP4, ITIH1, IGHV1OR15-6, ITIH3, UGT2A2, IGHV3-11, CD9, PON1, TRABD2A, ANKRD63, UGT2A3, IGKV6D-21

Transcription factor: HOXB9 (homeobox B9)
